GO term: macropinocytosis
Species: Sus scrofa
Database: Gene Ontology annotations
Description: An endocytosis process that results in the uptake of liquid material by cells from their external environment by the 'ruffling' of the cell membrane to form heterogeneously sized intracellular vesicles called macropinosomes, which can be up to 5 micrometers in size.
Identifier: GO:0044351
Parent terms: is a pinocytosis
Aspect: biological process
Evidence codes: IEA electronic annotation

Genes annotated directly: involved in, IEA (4):
- SNX33 (sorting nexin 33)
- CARMIL1 (capping protein regulator and myosin 1 linker 1)
- MAPKAPK2 (MAPK activated protein kinase 2)
- MAPKAPK3 (MAPK activated protein kinase 3)
